Disease: embryonal carcinoma
Species: Rattus norvegicus
Database: Alliance of Genome Resources disease annotations
Description: An embryonal cancer that is a type of germ cell tumour that is located in the ovaries or located in the testes.
Identifier: DOID:3308
Synonyms: embryonal carcinomas; primary extragonadal embryonal carcinoma
Parent terms: is a carcinoma; is a embryonal cancer
Child terms with annotated genes: embryonal rhabdomyosarcoma (2)
Evidence codes: IEA electronic annotation

Associated genes (11):
- Chek2 (checkpoint kinase 2): marker via orthology, IEA based on CHEK2 (Hsa)
- Akp3 (alkaline phosphatase 3, intestine, not Mn requiring): implicated via orthology, IEA based on PHO8 (Sce)
- Ccna2 (cyclin A2): marker via orthology, IEA based on CCNA2 (Hsa)
- Inha (inhibin subunit alpha): marker via orthology, IEA based on INHA (Hsa)
- Pou5f1 (POU class 5 homeobox 1): marker via orthology, IEA based on POU5F1 (Hsa)
- Alpl (alkaline phosphatase, biomineralization associated): implicated via orthology, IEA based on PHO8 (Sce)
- Alpi (alkaline phosphatase, intestinal): implicated via orthology, IEA based on PHO8 (Sce)
- Fgf8 (fibroblast growth factor 8): marker via orthology, IEA based on FGF8 (Hsa)
- Alpp (alkaline phosphatase, placental): implicated via orthology, IEA based on PHO8 (Sce)
- Afp (alpha-fetoprotein): marker via orthology, IEA based on AFP (Hsa)
- Rb1 (RB transcriptional corepressor 1): marker via orthology, IEA based on RB1 (Hsa)

Further genes annotated to more specific terms (2):
- Dicer1 (dicer 1 ribonuclease III)
- Slc22a18 (solute carrier family 22, member 18)
